Relations of Homo sapiens FUCA1 in MSigDB transcription factor motif sets, through Pathway Commons

FUCA1 has its expression controlled by ETV4; GABPA; GABPB2.